Organism: Canis lupus familiaris
Source: Gene Ontology annotations
Aspect: biological process
Evidence codes: IEA electronic annotation

Genes annotated directly (3):
- C5AR2 (complement C5a receptor 2): involved in, IEA
- CRP (C-reactive protein): involved in, IEA
- PTPRC (protein tyrosine phosphatase receptor type C): involved in, IEA

Further genes annotated to more specific terms (47):
TNF, ANXA1, RAB1A, RIPK1, FFAR2, TLR8, WNT5A, BCL3, NOD2, MAVS, TLR4, SYK, FADD, PTPN22, LEP, DDIT3, NLRP10, MAPKBP1, BCL10, TLR1, IL1B, NOD1, BPI, HMGB1, CD2,
IL6, PRG3, MYD88, SERPINE1, IL17D, NOS2, APOA2, F2RL1, PYCARD, F2R, TLR2, AFAP1L2, ANXA4, ZNF580, LBP, TLR9, CACTIN, SSC5D, PRKD2, GDF2, STAT3, DUOX1

GO term: regulation of interleukin-8 production
Any process that modulates the frequency, rate, or extent of interleukin-8 production.
Identifier: GO:0032677
Synonyms: regulation of IL-8 production
Parent terms: is a regulation of cytokine production
Regulates: regulates interleukin-8 production
Child terms with annotated genes: negative regulation of interleukin-8 production (8); positive regulation of interleukin-8 production (39)
